calcium ion homeostasis
Danio rerio, ZFIN single-gene phenotypes, by affected structure or process

Any process involved in the maintenance of an internal steady state of calcium ions within an organism or cell.

Identifier: GO:0055074
Synonyms: regulation of calcium ion concentration
Parent terms: is a monoatomic cation homeostasis; is a inorganic ion homeostasis
Child terms with annotated genes: intracellular calcium ion homeostasis (7)
Aspect: biological process

Genes whose perturbation gives this phenotype (9):
- casr (calcium sensing receptor): (disrupted) AB + MO3-casr ZDB-PUB-131122-4
- gcm2 (GCM transcription factor 2): (process quality) WT + MO5-gcm2 ZDB-PUB-140605-6
- grip2a (glutamate receptor interacting protein 2a): (disrupted) grip2a<t2800> ZDB-PUB-090112-23
- homer1b (homer scaffold protein 1b): (disrupted) WT + MO1-homer1b ZDB-PUB-130903-21
- mir3906 (microRNA mir-3906): (disrupted) WT + MO1-mir3906 ZDB-PUB-130903-21
- pth1a (parathyroid hormone 1a): (disrupted) AB + MO1-pth1a ZDB-PUB-131122-4
- stc1l (stanniocalcin 1, like): (decreased process quality) WT + MO2-stc1l ZDB-PUB-101011-25
- trpm7 (transient receptor potential cation channel, subfamily M, member 7): (decreased process quality) trpm7<b508/b508> ZDB-PUB-101011-25
- trpv6 (transient receptor potential cation channel, subfamily V, member 6): (decreased process quality) trpv6<t25927/t25927> ZDB-PUB-110628-15

Further genes annotated to more specific terms (7):
- wwox (WW domain containing oxidoreductase)
- atp6v1aa (ATPase H+ transporting V1 subunit Aa)
- grinaa (glutamate ionotropic receptor NMDA type subunit associated protein 1a)
- bcl2l16 (BCL2 like 16)
- foxi3a (forkhead box I3a)
- dmd (dystrophin)
- mcu (mitochondrial calcium uniporter)
